Set: translational elongation (GO:0006414)
Species: Drosophila melanogaster
Database: FlyEnrichr library GO Biological Process GeneRIF
Set type: genes linked to the term through PubMed papers that mention both

Genes (10):
3772097, 3772435, 3772549, Doa, eEF1gamma, Fmr1, orb2, pelo, pum, Sxl
